Organism: Mus musculus
Source: RegNetwork

Targets (53):
- Cyp19a1 (cytochrome P450, family 19, subfamily a, polypeptide 1)
- Esr2 (estrogen receptor 2 (beta))
- Esrrb (estrogen related receptor, beta)
- Esrrg (estrogen-related receptor gamma)
- Fbxo15 (F-box protein 15)
- Hnf4a (hepatic nuclear factor 4, alpha)
- Loxl1 (lysyl oxidase-like 1)
- Mc2r (melanocortin 2 receptor)
- Med1 (mediator complex subunit 1)
- Mybl2 (Myb proto-oncogene like 2)
- Nanog (Nanog homeobox)
- Nr0b2 (nuclear receptor subfamily 0, group B, member 2)
- Nr1d1 (nuclear receptor subfamily 1, group D, member 1)
- Nr1d2 (nuclear receptor subfamily 1, group D, member 2)
- Nr1h3 (nuclear receptor subfamily 1, group H, member 3)
- Nr1h4 (nuclear receptor subfamily 1, group H, member 4)
- Nr1i2 (nuclear receptor subfamily 1, group I, member 2)
- Nr1i3 (nuclear receptor subfamily 1, group I, member 3)
- Nr2c2ap (nuclear receptor 2C2-associated protein)
- Nr2e1 (nuclear receptor subfamily 2, group E, member 1)
- Nr2f6 (nuclear receptor subfamily 2, group F, member 6)
- Nr4a1 (nuclear receptor subfamily 4, group A, member 1)
- Nr4a2 (nuclear receptor subfamily 4, group A, member 2)
- Nr5a1 (nuclear receptor subfamily 5, group A, member 1)
- Nr5a2 (nuclear receptor subfamily 5, group A, member 2)
- Nrbf2 (nuclear receptor binding factor 2)
- Ogt (O-linked N-acetylglucosamine (GlcNAc) transferase (UDP-N-acetylglucosamine:polypeptide-N-acetylglucosaminyl transferase))
- Pelo (pelota mRNA surveillance and ribosome rescue factor)
- Pou5f1 (POU domain, class 5, transcription factor 1)
- Ppard (peroxisome proliferator activator receptor delta)
- Pparg (peroxisome proliferator activated receptor gamma)
- Prmt1 (protein arginine N-methyltransferase 1)
- Rarg (retinoic acid receptor, gamma)
- Rest (RE1-silencing transcription factor)
- Rif1 (replication timing regulatory factor 1)
- Rorc (RAR-related orphan receptor gamma)
- Rxra (retinoid X receptor alpha)
- Rxrb (retinoid X receptor beta)
- Sall1 (spalt like transcription factor 1)
- Sall4 (spalt like transcription factor 4)
- Slc8a1 (solute carrier family 8 (sodium/calcium exchanger), member 1)
- Snw1 (SNW domain containing 1)
- Sox9 (SRY (sex determining region Y)-box 9)
- Sp1 (trans-acting transcription factor 1)
- Tfcp2l1 (transcription factor CP2-like 1)
- Thrb (thyroid hormone receptor beta)
- Trim28 (tripartite motif-containing 28)
- Vdr (vitamin D (1,25-dihydroxyvitamin D3) receptor)
- Wdr5 (WD repeat domain 5)
- Wt1 (WT1 transcription factor)
- Zfp281 (zinc finger protein 281)
- Zfp42 (zinc finger protein 42)
- Zfp609 (zinc finger protein 609)

Regulator: Nr0b1 (nuclear receptor subfamily 0, group B, member 1)
